Organism: Xenopus tropicalis
Source: Gene Ontology annotations
Aspect: molecular function
Evidence codes: IBA biological aspect of ancestor; IEA electronic annotation

Genes annotated directly (1):
- alg10 (ALG10, alpha-1,2-glucosyltransferase): enables, IEA; IBA

GO term: dolichyl pyrophosphate Glc2Man9GlcNAc2 alpha-1,2-glucosyltransferase activity
Catalysis of the addition of the third glucose residue to the lipid-linked oligosaccharide precursor for N-linked glycosylation; the transfer of glucose from dolichyl phosphate glucose (Dol-P-Glc) on to the lipid-linked oligosaccharide Glc(2)Man(9)GlcNAc(2)-PP-Dol.
Identifier: GO:0106073
Parent terms: is a dolichyl-phosphate-glucose-glycolipid alpha-glucosyltransferase activity
